# GOBP_HEART_VALVE_MORPHOGENESIS

Organism: Homo sapiens
Source: MSigDB 2026.2.Hs, GO biological process

heart valve morphogenesis

Members (56):
ACVR1 ADAMTS19 ADAMTS5 ADAMTS9 AXIN2 BMP2 BMP4 BMPR1A BMPR2 CDH11 DCHS1 DLL4 EFNA1 ELN EMILIN1 GATA3 GATA4 GATA5 GJA5 HEY1 HEY2 HEYL JAG1 MDM4 MEF2C
NFATC1 NKX2-5 NOS3 NOTCH1 NOTCH2 NPPA OLFM1 RB1 RHOA ROBO1 ROBO2 ROCK1 ROCK2 SCX SLIT2 SLIT3 SMAD2 SMAD4 SMAD6 SNAI1 SNAI2 SOX4 SOX9 STRA6 TBX20
TGFB1 TGFB2 TGFBR2 TIE1 TWIST1 ZFPM1

Exact source: GO:0003179
